# MKN45 STOMACH

Organism: Homo sapiens
Source: Enrichr library Cancer Cell Line Encyclopedia
Set type: genes highly expressed in a cancer cell line relative to other lines
Resource: https://portals.broadinstitute.org/ccle/home

Genes (101):
ADH1C, AGPAT2, AGR3, ANKRD22, ANKS4B, APOBEC1, ARMC3, ATXN7L3B, BCL2L14, BTBD16, C2CD4A, C4BPA, C6orf118, CAND1, CAPZA2, CATSPERZ, CCDC34, CDKN2AIP, CEACAM5, CEP295, CFAP91, CHORDC1, CLDN2, CTSE, CYP2C18,
DACT2, DEUP1, DNAH7, DRC2, EDAR, ENTPD5, F5, FOXA3, FOXJ1, FOXR1, GIPC2, HMGCS2, HORMAD1, HOXC11, HYDIN, ING3, IPO11, KLHL27, LGALS4, LGR4, LIN7C, LOC100289255, LOC100505727, LOC100505839, LOC170425,
LOC723809, LRRC31, MAP3K20-AS1, MCU, MDM2, MIA2, MRE11, NHS, NTSR1, PACRGL, PAK1, PARD6B, PFKFB2, PLA2G1B, POF1B, PPP1R1B, PTPRJ, RAB21, REG4, RERG, RREB1, SEMA4G, SGK2, SIX3, SLC28A3,
SLC38A11, SLC38A4, SLC6A14, SOWAHA, SPINK4, SPRR1A, SPTSSB, ST7, ST7-AS1, STK38L, TCAM1P, TLX1, TPRXL, TYW1, UBE4B, UGT1A6, UGT2B15, UNC13A, UPK1B, UPK3B, VIL1, VSIG1, WNT16, XK, ZFP57,
ZIC5
